Transcription factor: TFAP2D (transcription factor AP-2 delta)
Species: Homo sapiens
Database: ChEA3 tissue library, upper GI
Content: genes co-expressed with the factor in samples of this tissue

Co-expressed genes (300):
RP11-348M3.2 PPIAP17 AC007394.3 OR52Z1 CTD-2542C24.3 AL662852.1 AL929561.1 BX248413.1 CR388407.1 CR547123.1 CR933783.1 CBX3P4 PRELID3BP8 RP11-433O3.1 RP1-136J15.1 RP11-589N15.1 RP11-646D13.1 DAMA-236L13.19 DASS-312M4.10 OSTF1P1 MTATP6P24 TUBB4BP6 OR10J3 FATE1 CTC-428G20.1
CCNHP1 TRBJ2-5 RPL7P48 ATG12P2 RP11-206L10.17 HLA-P XXBAC-BPGBPG24O18.1 TRBV2 RP11-360D2.1 TACC1P1 CTC-421K24.1 RRM2P2 RP11-409K20.7 TRIM49B GAPDHP32 RP11-90O23.1 TIFAB PIEZO1P2 RP11-323K10.1 RP11-158O16.1 TRAJ21 ODAM MYO5BP2 ATF4P1 ATF4P2
OOSP1P2 MTCO3P11 NIP7P3 RP11-972L6.2 ELANE RP11-475I24.7 PMM2P1 UBBP3 FUT7 MTCO3P5 IGHEP2 RP11-242D8.3 MT1L FABP4 HLA-DRB8 RP11-89K10.2 AC138744.2 RP11-68L18.2 MTND2P13 MT1A HSD3BP2 RP11-490D19.8 COX6CP6 RP1-197J16.1 RP3-481F12.1
SMC1B NDUFA5P12 WIF1 IFNA17 OR10G7 RP1-241P17.7 VWA8P1 RP11-22K10.1 CBLL2 AC009480.4 AC006987.6 VDAC1P10 PGAM1P3 CTB-23I7.1 RP3-412A9.12 PI16 RP11-435P24.2 RPS26P30 FOXN3P1 ZNF861P RP11-268G12.2 RP11-748L13.7 RPL31P59 MTCO3P18 NDUFB11P1
AL137860.1 CX3CR1 VN1R69P RP11-345E19.2 RPL35P8 RP11-356I18.1 FTLP14 CYCSP40 RP11-97I14.1 RP11-216P16.6 VAMP5 SNRPCP6 RP11-432I13.6 MRPS16P1 HNRNPA1P31 ECRG4 TMPRSS11CP GSTT2B SLC5A4P1 ZNF676 RTL3 MIX23P1 CXCR3 MLN RPL21P50
TMEM88 RP11-548K12.4 PRR13P4 OIT3 ATP5MGP7 MTCO3P24 CYP2A13 MED15P1 RXRG RP11-98E6.1 MTND2P17 UCP1 RPS5P7 BCL2A1 RP11-572M11.2 LYPD1 CTD-2315A10.1 CICP8 MRPS21P3 TM4SF5 SLX9P1 CLUHP6 RP11-1134I14.4 OR7E11P RP13-444K19.1
MTND2P38 FAM166AP7 RP11-545G3.2 CTD-2299I21.1 ATP5PFP1 LARP7P2 RPL37P4 RAC1P3 RP11-829H16.1 AC104843.4 AC079354.6 MTND3P25 RPL7P56 RPS27P22 RP11-57G22.1 RP11-108B14.1 MAG NPM1P17 AC013262.1 COX4I2 RP11-318G8.1 DRD5 NDUFS5P3 NFU1P1 S100B
MTCO1P17 MTND2P21 RAMP3 AC009474.2 RP11-183C12.1 CYCSP35 AC009948.7 RP11-19G24.2 REM1 RP11-5N19.3 FSCN1P1 RP11-332E4.1 RPS26P2 RP11-396C23.3 RP11-481H12.1 FTLP15 RPL9P33 RP3-391O22.1 RPL7P27 MYL6P1 RP3-477M7.6 RP11-439I14.1 IL34 RP11-624D20.1 INMT-MINDY4
RP11-672L10.5 RPL36AP6 CD163L1 SUSD2 TMEM238L PSMB8 RP4-570O12.2 KRT18P41 RP11-328L11.1 TMEM151A HSPB3 PSCA TPT1P2 BTF3L4P1 CIMAP1D RP11-703I16.3 RP11-566K11.2 PPM1K TNMD NPM1P19 XXBAC-BPGBPG34I8.2 CXCL14 CRYM RP11-178L8.1 RP11-708L7.7
ACTC1 DNAJA1P4 RPS23P4 BTC TRGV5P RP11-281J9.1 RP11-420K14.6 NHLH2 RP11-302F12.2 MTND5P13 REP15 ARF4P1 GPR183 RPS29P12 MICOS13 C1orf162 RPL23AP20 PSMC1P11 TPT1P14 RP11-111F5.2 DDIT3 NGF ZNF603P CXCL17 TIMD4
AC083863.5 AC021876.4 CNNM2 RP11-753C18.8 IL17A HES1 RP11-170N16.1 RP11-146N23.1 ADM5 ZFP36 ACOD1 AC110602.1 MIX23 CETP AC073476.1 PTPRE MTND2P5 AC009414.1 CD69 RP11-77I22.4 AC019084.7 VDAC1P7 OR51E1 RPL7P45 RP11-234P3.4
SEPTIN7P3 FAM177B LYG1 FSBP ADAM5 RP1-249H1.3 PSG6 NCALD DAPL1 GJB1 FAM162B AP000343.1 P2RY14 RP11-147K6.2 RPS27P14 AC092066.6 OLFML2B RP11-476M19.1 CTD-2620I22.2 RP11-132G19.3 OR52N2 HSPE1P19 AC004920.2 RP5-964H19.2 MYL6P5
